Organism: Homo sapiens
Source: CellMarker 2.0
Tissue: Dental pulp
Condition: normal

Marker genes (5):
- ALCAM (activated leukocyte cell adhesion molecule): reported as CD166; experiment (PMID 26166508)
- ENG (endoglin): experiment (PMID 26166508)
- NT5E (5'-nucleotidase ecto): reported as CD73; experiment (PMID 26166508)
- STRO-1: experiment (PMID 26166508)
- THY1 (Thy-1 cell surface antigen): reported as CD90; experiment (PMID 26166508)

Cell type: Dental pulp cell, Dental pulp
Cell Ontology: CL:0002148
Papers: [Exploring the stem cell surface markers expressed in human dental pulp stem cells]. Shanghai kou qiang yi xue = Shanghai journal of stomatology 2015 (PMID 26166508)
